Transcription factor: ZNF264 (zinc finger protein 264)
Species: Homo sapiens
Database: ChEA3 tissue library, all tissues
Content: genes co-expressed with the factor in samples of this tissue

Co-expressed genes (300):
C5AR2, RP11-307A17.2, C8orf34, HELB, CLN5, WDPCP, TMEM212, HINFP, WTIP, ADAMTSL3, ASB3, RPAP2, FAM241A, ZNF445, ZBTB8B, SLC35E3, MPV17L, PRR19, KIAA1328, ZNF793, FRK, NOS2P3, LRRC57, ACOT11, FTO,
RP11-286N22.8, MCF2L2, CA5A, ZNF26, C4orf36, AGO3, PEX26, RP11-153M7.3, MBD5, INTU, SFT2D2, CCDC125, SULT1B1, BLOC1S6, RPL23P2, RP11-10O17.1, MIPOL1, CYSLTR1, TFAP4, CCDC122, TMEM182, FAM228B, CFAP69, METTL21A, TERB1,
ZBTB8A, TCF23, ODF2L, CYB5R5, DMAC2L, TMEM45A, CDKL5, ZBTB25, FSIP2, C15orf40, MORC4, RPS6KA5, RIC8B, GNRHR2, HNRNPA1P54, NEDD4, ATP9B, TRIM73, ASTN2, TSLIG3C, HTN1, ZNF8, OPA3, ZNF527, SHISA9,
MORN3, RP11-32B5.1, C2orf81, PCSK7, ZNF431, PRR23C, BCAS4, ZNF587, FAM221A, SLC9A4, ACER1, PKD1L2, TRIM72, SCAND2P, CFAP54, OLA1P3, CFLAR, SLC25A16, TMEM192, POLR2J3, RASEF, AP4S1, TOGARAM2, SAG, ZNF70,
KPNA5, CSPG4P12, HOOK3, C2CD3, ZNF891, RP11-260N14.1, MTRFR, FAM47E, GSTO2, C2orf92, KCNE4, ZNF556, ASPA, MOGAT3, PCDHA4, GABPB2, ZNF713, TIGD1, GTF2IRD2, KCNC4, FOXL2NB, SPRYD4, GPALPP1, INO80C, ZNF101,
CHST12, RPP14, ATXN3, RP5-1000K24.2, XKR9, NOPCHAP1, SBF2, CACNA1D, RILPL1, USP8, CCDC30, XPNPEP3, GRAMD4P3, N4BP2L2, TCAF2, ORC4, TTC7B, FBXL20, ZNF716, TAF8, ZNF382, ZNF814, CCDC13, IRGQ, ZNF674,
AC000367.1, AL023806.1, HCAR1, ZNF557, SPATA6L, RP11-74M13.4, ZC3H11D, TMEM213, TVP23B, ACBD7, EPB41L4A, RP11-455G16.1, MR1, MDM4, LRIG2, KLHL33, SLFN12L, ZSCAN20, ZNF471, REXO1L1P, ABCC9, PHC3, ZNF383, STOX1, HERC2P5,
CTC-281F24.3, ZNF347, EXOSC6, REL, USHBP1, TCEANC2, METTL2B, HERC2P8, LHFPL5, LRCH3, ZNF506, P2RX5-TAX1BP3, GK5, SMAD2, PGBD4, YIPF4, B4GALNT2, FAM177A1, MTFMT, CRYBB2P1, PDE12, PDE6A, ABCA9, LDHAL6CP, OLA1P2,
FAM227A, ZNF37BP, ZSCAN30, RNFT2, PCDHA9, CNR2, TBC1D8B, MAPKAPK5, ORAI2, ZNF519, SLC27A5, AC005776.1, MANSC1, ATP10B, MYLK3, AMER1, TMPRSS5, CATSPER2, PGM5P2, ZNF37A, KIR3DX1, EYS, ARHGAP28, OR7D2, YWHAQP5,
ZNF670-ZNF695, POU5F2, ZNF483, ZNF791, ALG11, TLCD2, INPP5B, ZNF320, PEAK1, LRRC34, FBXO48, AAK1, NMT2, ZNF850, RP3-499B10.3, RP11-536C10.3, PCDHB1, FBXL18, SPINK9, CYB5R4, SLC35A3, CFAP97D1, SFI1, ZC3H8, NPFFR1,
BCLAF3, RP11-586D19.1, SWSAP1, FGF13, DNM1P51, KYNU, CATSPERG, NUGGC, DGKH, MARVELD2, AP1M1, L2HGDH, CHRNB4, ZNF621, SFXN2, CEP112, ZNF829, ZBTB37, UGGT2, VPS53, RP11-111M22.2, VPS13B, AC008565.1, KCNG4, GTF2IP7,
AKR1B15, SLC24A4, SRD5A1, KCNV1, HLA-DQA1, KCNMB1, TCTN1, RAD51D, SEC14L6, DPY19L2P2, CHD8, RP11-124L9.2, IHO1, CRX, ZNF99, TOR1AIP2, UEVLD, LRRC74B, SYTL1, ZNF442, CCDC144A, ZNF785, EFHC1, AC073065.3, ANKLE2
